# positive regulation of interleukin-1 beta production

Organism: Macaca mulatta
Source: Gene Ontology annotations
Aspect: biological process
Evidence codes: IEA electronic annotation; ISS sequence or structural similarity

Any process that activates or increases the frequency, rate, or extent of interleukin-1 beta production.

Genes annotated directly (3):
- NLRP3 (NLR family pyrin domain containing 3): involved in, IEA; ISS
- MYD88 (MYD88 innate immune signal transduction adaptor): involved in, ISS; IEA
- CCL3 (chemokine (C-C motif) ligand 3): involved in, ISS

Genes annotated directly: involved in, IEA (39):
CLEC7A LPL INAVA IL6 ISL1 LILRA5 HK1 RIPK2 USP50 LOC706568 EGR1 MEFV HSPB1 ORM1 STAT3 F2RL1 MALT1 TNF CASP8 NOD2 AZU1 NLRP1 APP CD36 P2RX7
FZD5 TRIM16 AGER TLR6 TLR4 JAK2 PYCARD NLRC4 PANX1 IFI16 GSDMD TLR8 WNT5A AIM2

Identifier: GO:0032731
Synonyms: positive regulation of IL-1 beta production; up regulation of interleukin-1 beta production; up-regulation of interleukin-1 beta production; upregulation of interleukin-1 beta production
Parent terms: is a regulation of interleukin-1 beta production; is a positive regulation of interleukin-1 production
Regulates: positively regulates interleukin-1 beta production
